metanephric distal convoluted tubule development
Mus musculus, Gene Ontology annotations

The process whose specific outcome is the progression of the metanephric distal convoluted tubule over time, from its formation to the mature structure. The metanephric distal convoluted tubule is the first segment of the metanephric nephron lying just downstream from the loop of Henle, immediately after the macula densa. Among other functions, in humans it is responsible for the reabsorption of about 5% of filtered sodium via the thiazide-sensitive Na-Cl symporter.

Identifier: GO:0072221
Parent terms: is a distal convoluted tubule development; is a metanephric nephron tubule development; part of metanephric distal tubule development
Child terms with annotated genes: metanephric DCT cell differentiation (1)
Aspect: biological process
Evidence codes: IEP expression pattern; IMP mutant phenotype

Genes annotated directly (4):
- Calb1 (calbindin 1): involved in, IEP PMID:18618131
- Pax2 (paired box 2): involved in, IMP PMID:17314325
- Pax8 (paired box 8): involved in, IMP PMID:17314325
- Umod (uromodulin): involved in, IEP PMID:18618131

Further genes annotated to more specific terms (1):
Pou3f3
